Organism: Homo sapiens
Source: GenCC gene-disease validity submissions

Genes (2):
- CDSN (corneodesmosin): supportive (autosomal dominant, Orphanet) PMID:12754508
- KRT74 (keratin 74): supportive (autosomal dominant, Orphanet) PMID:21188418

Disease: hypotrichosis simplex of the scalp
Identifier: MONDO:0019575
